JPH1 (Homo sapiens): relations recorded in MSigDB transcription factor motif sets

JPH1 has its expression controlled by AR; ARNT; CEBPA; E2F1; EGR4; FOXA1; FOXF2; GATA1; HAND1; HIF1A; HNF1A; IL10; KLF12; MAZ; MEIS1; MYC; MYCN; NF1; NKX2-1; NR3C1; PAX6; PGR; PITX2; POU2F1; REPIN1.
JPH1 has its expression controlled by SREBF1; TFAP2A; TFDP1; TGIF1.